Relations of Homo sapiens FAM216A in MSigDB transcription factor motif sets, through Pathway Commons

FAM216A has its expression controlled by E2F1; TFDP1.